BCOR (BCL6 corepressor) (part 2 of 2)
Homo sapiens, GTRD 20.06

Method: at least one ChIP-seq meta-cluster of the factor in the promoter, -1000 to +100 bp from the transcription start site

Bound genes, continued:
HPCAL1, HPD, HPN-AS1, HPS1, HPS3, HPS4, HPS6, HROB, HSD11B1L, HSD17B6, HSP90AB1, HSP90AB2P, HSPA1L, HSPA5-DT, HSPB7, HSPB8-AS1, HSPD1, HSPE1, HSPE1-MOB4, HTD2, HTR6, HYAL1, HYOU1, ICAM1, ID2,
ID2-AS1, IDH2, IDH3A, IFI30, IFITM9P, IFT122, IFT140, IFT38, IFT46, IFT56, IGF2BP3, IGF2R, IGLL5, IGLV4-60, IGLV6-57, IGSF3, IK, IKZF3, IL12A-AS1, IL12RB1, IL15RA, IL17B, IL17RD, IL1R1, IL21R,
IL27, IL2RB, IL33R, IL40, IL4R, IL6ST-DT, IMMP2L, IMPA2, INHA, INO80, INO80C, INPP5B, INPPL1, INTS6-AS1, INTS8, IPO9, IPO9-AS1, IQCE, IQGAP1, IRAK2, IRF2BP1, IRF2BP2, IRF6, IRX5, ISCA1,
ISG15, ISG20, ISLR2, IST1, ITFG2, ITFG2-AS1, ITGA11, ITGA2B, ITGA3, ITGA9-AS1, ITGB3BP, ITGB4, ITIH1, ITPK1, ITPR1, ITPRIP, ITSN1, IZUMO4, JADE1, JADE2, JAG2, JAGN1, JAML, JCHAIN, JKAMP,
JMJD1C, JOSD2, JPX, JUP, KANK1, KANK2, KANSL2, KANSL3, KANTR, KASH5, KAT6B, KBTBD4, KCNC4, KCND1, KCNH2, KCNIP2, KCNIP3, KCNK1, KCNK5, KCNMB4, KCNN4, KCNQ4, KCTD21-AS1, KCTD9, KDM1A,
KDM2A, KDM2B, KDM3A, KDM7A, KDM8, KEAP1, KHDRBS3, KIAA0586, KIAA0930, KIAA1671, KIAA1755, KIF17, KIF18B, KIF3B, KIF6, KIF9, KIFC2, KIRREL2, KISS1, KISS1R, KLC1, KLC2, KLF1, KLF11, KLF13,
KLHDC9, KLHL17, KLHL20, KLHL41, KLHL8, KLK10, KLK2, KMT2D, KMT5A, KMT5B, KMT5C, KPNA1, KPNA5, KPNB1, KPTN, KRABD3, KRAS, KREMEN1, KRT14, KRT15, KRT16, KRT18P35, KRT19, KRT4, KRTAP5-AS1,
KSR1, KTN1, KXD1, L3MBTL3, LAG3, LAMA5, LAMP1, LAMP3, LAMTOR5, LAMTOR5-AS1, LAPTM4A, LAPTM4B, LAPTM5, LASP1, LBHD1, LCN8, LCNL1, LCORL, LCTL, LDHD, LDLRAD2, LDLRAP1, LEO1, LFNG, LGALS1,
LGALS4, LGALS9, LIF-AS2, LILRB3, LILRB4, LIMD1, LIMK2, LIMS1, LIN54, LIN7B, LINC00114, LINC00173, LINC00539, LINC00620, LINC00629, LINC00642, LINC00668, LINC00877, LINC00921, LINC00926, LINC00933, LINC00958, LINC01011, LINC01012, LINC01128,
LINC01132, LINC01144, LINC01180, LINC01234, LINC01260, LINC01270, LINC01287, LINC01354, LINC01398, LINC01503, LINC01565, LINC01567, LINC01569, LINC01574, LINC01607, LINC01679, LINC01778, LINC01844, LINC01929, LINC02028, LINC02193, LINC02213, LINC02288, LINC02356, LINC02395,
LINC02396, LINC02613, LINC02724, LINC02749, LINC02763, LINC02772, LINC02777, LINC02798, LINC02863, LINC02868, LINC02953, LINC02971, LINC03008, LINGO1, LINGO1-AS2, LINS1, LIPG, LITAF, LITATS1, LLGL2, LMAN2, LMF1, LMTK2, LMTK3, LNC-LBCS,
LNCATV, LNCMB1, LOC100128362, LOC100128674, LOC100287840, LOC100288637, LOC100418723, LOC100419928, LOC100533852, LOC101927093, LOC101927793, LOC101928093, LOC101929657, LOC102723831, LOC105370645, LOC105371062, LOC105372725, LOC105372738, LOC105372990, LOC105373418, LOC105376654, LOC105378044, LOC105379327, LOC107984807, LOC112268198,
LOC124900179, LOC124900247, LOC124900275, LOC124900316, LOC124900325, LOC124900333, LOC124900421, LOC124900529, LOC124902108, LOC124902280, LOC124903629, LOC124904631, LOC124904687, LOC124904767, LOC124906146, LOC124906209, LOC124906712, LOC124909425, LOC154449, LOC730098, LONRF1, LOXL1, LOXL4, LPAR2, LPCAT1,
LPCAT4, LPIN2, LRFN1, LRFN3, LRP5L, LRP6, LRP8, LRPPRC, LRRC25, LRRC27, LRRC37B, LRRC8C, LRRC8E, LRWD1, LSG1, LSM12, LSM5, LSR, LTBP2, LTBP4, LTO1, LUC7L2, LUCAT1, LY96, LYPLAL1,
LYRM9, LZTS3, MACF1, MACROD1, MADCAM1, MAFK, MALAT1, MAML2, MAN1A2, MAN1C1, MAN2A2, MANBA, MAP1A, MAP1LC3B, MAP1LC3B2, MAP2K3, MAP3K20, MAP4, MAPK11, MAPK14, MAPK6, MAPK6-DT, MAPKAPK5, MAPT, MARCHF2,
MARCHF7, MARF1, MARK2P11, MARK4, MARS1, MARVELD1, MAST3, MASTL, MATK, MATN1-AS1, MB, MBD1, MCOLN1, MDGA1, MDN1, MDS2, MECOM, MECP2, MECR, MED14, MED16, MED25, MED30, MED4, MED8,
MEF2A, MEGF8, MEGF9, MELK, MELTF, MEN1, Metazoa_SRP, METTL14, METTL14-DT, METTL15, METTL16, MFAP2, MFGE8, MFNG, MFSD12, MFSD2A, MFSD6, MGAT1, MGAT3-AS1, MGAT4B, MIA2, MIB1, MICA-AS1, MICAL2, MICAL3,
MICOS13, MICU1, MIDN, MIEF1, MIIP, MINCR, MIR1205, MIR1249, MIR1302-3, MIR130AHG, MIR145, MIR1470, MIR148A, MIR23A, MIR27A, MIR3124, MIR3162, MIR3181, MIR345, MIR3619, MIR3659HG, MIR3681HG, MIR3688-2, MIR373, MIR3913-1,
MIR4252, MIR4284, MIR4425, MIR4441, MIR4487, MIR4530, MIR4659B, MIR4672, MIR4701, MIR4729, MIR4736, MIR4766, MIR4999, MIR548AA2, MIR548AW, MIR5695, MIR589, MIR607, MIR6089, MIR6860, MIR6881, MIR7849, MIR7973-1, MIR7973-2, MIR9-3HG,
MKNK1-AS1, MKNK2, MLEC, MLLT1, MLXIPL, MMP28, MMRN2, MNAT1, MOG, MOK, MORN4, MOSPD3, MPHOSPH6, MPND, MPO, MPRIP, MRC2, MRFAP1L2, MRGPRF, MRNIP, MRPL1, MRPL11, MRPL15, MRPL20, MRPL34,
MRPL39, MRPL48, MRPL53P1, MRPL54, MRPS10, MRPS15, MRPS18B, MRTO4, MSL3, MSLNL, MSMO1, MSN, MTCL2, MTERF1, MTF2, MTFP1, MTG2, MTHFSD, MTMR4, MTRF1, MTURN, MUL1, MVB12A, MYBPHL, MYCBP2,
MYDGF, MYH11, MYH14, MYH7B, MYLK4, MYNN, MYO15A, MYO18A, MYO19, MYO1H, MYO3B-AS1, MYOM3, MYRF, MYSM1, N4BP1, N4BP3, NAA30, NAA50P2, NACA, NACC1, NACC2, NAE1, NAF1, NAGPA-AS1, NANOS3,
NATD1, NAV2, NAXE, NBEAL1, NBEAL2, NBPF12, NBPF15, NBPF19, NCAN, NCAPD3, NCAPH, NCF4, NCKAP1L, NCKAP5L, NCLN, NCOA6, NCOR2, NDEL1, NDFIP1, NDST1, NDUFA12, NDUFA2, NDUFA3, NDUFA5P3, NDUFA6,
NDUFA6-DT, NDUFAF5, NDUFB2, NDUFB4, NDUFB7, NDUFS3, NEAT1, NECAB2, NEDD1, NEK5, NEK6, NELFA, NELFB, NEMF, NEMP2, NEMP2-DT, NET1, NEURL2, NFE2, NFIC, NFIX, NFKBID, NFKBIE, NHEJ1, NHERF1,
NIBAN2, NIBAN3, NICN1, NICOL1, NIFKP9, NINJ2, NIP7, NIPA2, NIPSNAP1, NKAIN1, NKD1, NKD2, NKILA, NLRP1, NLRP14, NLRX1, NME2, NMUR1, NOC2LP1, NOD1, NOL12, NOL4L-DT, NOM1, NOP10, NOP16,
NOP56, NOS3, NOSIP, NOTCH2NLA, NOVA2, NPDC1, NPRL3, NPTXR, NQO2, NR1D2, NR2C1, NR2C2, NR2F6, NR4A1, NR4A3, NR5A1, NR6A1, NRAV, NREPP1, NRSN2, NRSN2-AS1, NRTN, NRXN2, NSD1, NSD3,
NSMCE1, NSMCE1-DT, NSMF, NTAN1, NTHL1, NTMT1, NTRK1, NTRK3, NUBP2, NUCB1, NUCKS1, NUDT18, NUDT21, NUDT3, NUFIP2, NUP210, NUTM1, NUTM2A-AS1, NVL, NXPH3, OAS3, OBSCN-AS1, OBSL1, OCEL1, ODR4,
OGFR, OGFR-AS1, OGG1, OLFM2, OLIG1, OPA3, OPRL1, OR7E101P, OSBPL5, OSGIN1, OSM, OTOA, OTOF, OTUB1, OTUD3, OTUD7A, OVOL3, OVOS2P, P2RX3, P2RX4, P2RY6, PAAF1, PABPC1L, PACSIN1, PACSIN3,
PADI2, PADI4, PAFAH1B1, PAK4, PALM, PALS2, PAM16, PAOX, PAPLN, PAPPA, PAQR7, PARK7, PARP15, PARP16, PASK, PATL1, PBX3, PBX4, PCBP1-AS1, PCCA, PCF11, PCGF3, PCGF3-AS2, PCIF1, PCK1,
PCLAF, PCSK4, PCTP, PDCD2, PDCD2L, PDCD6IPP2, PDCD7, PDCL, PDE2A, PDE4A, PDE4C, PDE6B, PDGFA, PDGFRB, PDLIM1, PDLIM2, PDLIM4, PDLIM7, PDRG1, PDS5A, PDXK, PDXP, PEAK1, PEAR1, PEBP1,
PELATON, PEPD, PEX14, PEX6, PFAS, PFDN4, PFKFB3, PGBD2, PGC, PGLYRP1, PGPEP1, PGRMC2, PHC1, PHF19, PHF7, PHGDH, PHIP, PHLDA2, PHLDB1, PHOSPHO1, PHYH, PHYHIP, PI16, PI4K2A, PIANP,
PIBF1, PIDD1, PIGBOS1, PIGH, PIGPP4, PIK3AP1, PIK3R1, PIK3R2, PIM1, PIN4, PINK1, PIP5K1B, PIP5KL1, PISRT1, PITPNA, PITX1, PKD2L2, PKIG, PKN3, PKP3, PLA2G4C-AS1, PLA2G4F, PLA2G6, PLAGL2, PLB1,
PLBD2, PLCD1, PLCXD1, PLD3, PLEC, PLEKHA7, PLEKHG2, PLEKHH3, PLEKHJ1, PLEKHM1, PLIN3, PLIN4, PLIN5, PLK1, PLK5, PLOD1, PLPP3, PLXDC1, PLXND1, PMEPA1, PNCK, PNKD, PNKP, PNN, PNPLA4,
PNPLA5, PNPLA6, POFUT1, POLD1, POLD4, POLDIP3, POLG, POLI, POLR1G, POLR2B, POLR2E, POLR2F-AS1, POLR2G, POLR2J3-UPK3BL2, POLR2J4, POLR3B, POLR3E, POLR3K, POLRMT, POLRMTP1, POM121, POMGNT1, POMT2, POMZP3, POP5,
PORCN, POU2F2, POU3F1, POU3F2, PPARA, PPARGC1B, PPEF1, PPHLN1, PPIA, PPIAP46, PPIH, PPM1D, PPM1H, PPM1M, PPP1CA, PPP1R10, PPP1R13L, PPP1R14A, PPP1R16A, PPP1R1A, PPP1R1B, PPP1R7, PPP1R9B, PPP2CB, PPP2R1A,
PPP2R2A, PPP2R5A, PPP2R5D, PPP3CB-AS1, PPP5C, PPP6R3, PRAM1, PRAME, PRAME-AS, PRAMENP, PRDX2, PRELID3A, PREP, PREX1, PRICKLE4, PRIMPOL, PRKAB1, PRKACA, PRKCD, PRKCE, PRKCG, PRKCH, PRKCSH, PRKD2, PRKRIP1,
PRMT1, PRMT2IP, PRO1804, PROC, PRODH2, PROSER2, PROX1, PROX1-AS1, PRPF3, PRPF40B, PRR22, PRR5, PRRC1, PRRT3, PRSS16, PRSS27, PRSS47P, PRSS57, PRX, PRXL2B, PRXL2C, PSD, PSMB6, PSMB9, PSMD4,
PSMD9, PSME2, PSME3, PSMF1, PSMG3-AS1, PSTK, PTBP1, PTCD1, PTCD2, PTCH1, PTGES2, PTGFRN, PTMS, PTP4A1, PTP4A2, PTPMT1, PTPN1, PTPRA, PTPRS, PTPRU, PTTG1IP, PUM1, PURB, PUSL1, PVT1,
PXK, PYCR2, PYGM, PYY2, QDPR, QPCTL, QPRT, QRICH1, QTMAN, R3HDM4, R3HDML-AS1, RAB11B, RAB11FIP1, RAB11FIP3, RAB11FIP5, RAB12, RAB1A, RAB26, RAB27A, RAB2A, RAB30, RAB35-AS1, RAB3GAP1, RAB3IL1, RAB4B,
RAB5B, RAB5C, RAB7B, RAB8A, RABEP1, RABGEF1, RABGGTA, RAC1, RAC2, RACK1, RAD1, RAD21, RAE1, RAI1, RALGDS, RANBP3, RANBP9, RAP1A, RAP1GAP, RAPGEF1, RARB, RASGEF1A, RASGEF1C, RASGRP2, RASGRP3,
RASSF3, RASSF5, RAVER1, RBL1, RBM47, RBM4B, RCAN1, RCC1, RCC1L, RCN3, REL, REL-DT, RELA, RELB, RELT, RERE, RERG, RESF1, REV1, REX1BD, REXO1, RFC1, RFC5, RFX1, RFX2,
RGCC, RGL3, RGPD8, RGR, RGS10, RGS19, RGS9, RHBDD2, RHBDD3, RHBDF1, RHBDF2, RHBDL1, RHCE, RHNO1, RHOF, RHOH, RHOQ, RHPN1-AS1, RIC1, RIF1, RILPL2, RIMBP3, RIMBP3B, RIMS3, RIOX1,
RIPOR1, RITA1, RMC1, RMND1, RN7SKP130, RN7SKP192, RN7SKP91, RN7SL153P, RN7SL323P, RN7SL525P, RN7SL535P, RN7SL605P, RN7SL616P, RN7SL654P, RN7SL778P, RN7SL842P, RNA5S17, RNA5SP131, RNA5SP308, RNA5SP324, RNA5SP482, RNASE4, RNASEH2A, RNF103, RNF103-CHMP3,
RNF113A, RNF130, RNF14, RNF175, RNF185, RNF215, RNF24, RNF38, RNF4, RNF40, RNF8, RNFT1, RNFT1-DT, RNFT2, RNPS1, RNU1-108P, RNU2-72P, RNU4ATAC2P, RNU5A-3P, RNU6-1068P, RNU6-1219P, RNU6-169P, RNU6-22P, RNU6-244P, RNU6-339P,
RNU6-370P, RNU6-558P, RNU6-560P, RNU6-645P, RNU6-667P, RNU6-777P, RNU6-789P, RNU6-841P, RNU6-992P, RNU6ATAC18P, RNU7-124P, RNVU1-26, RNVU1-32, RNY1, RNY3P11, ROBO3, ROGDI, ROM1, RPA1, RPAP1, RPAP2, RPL10, RPL10P12, RPL11, RPL13P7,
RPL18, RPL18A, RPL21P29, RPL22L1, RPL23AP40, RPL23AP82, RPL23AP89, RPL26L1, RPL26L1-AS1, RPL29P34, RPL30P12, RPL32, RPL35P5, RPL36, RPL37A, RPL37A-DT, RPL3P2, RPL5P24, RPL6, RPL7L1, RPN1, RPN2, RPP14, RPS10P5, RPS15A,
RPS18, RPS18P1, RPS23P10, RPS24, RPS25, RPS2P35, RPS6, RPSAP18, RPUSD1, RRAGC, RRAGC-DT, RRM2B, RRP1, RRS1, RRS1-DT, RS1, RSAD1, RSPH14, RSPH4A, RTN4, RUFY3, RUNX1T1, RUSC1, RWDD2B, RXRA,
RYR1, SACK1A, SACK1G, SACK1H, SAFB, SAGE1, SAMD14, SAMD3, SAMD5, SAMD8, SAT1, SAYSD1, SBF2-AS1, SBNO2, SC5D, SCAF11, SCAMP4, SCARB1, SCARNA21B, SCCPDH, SCLY, SCML1, SCN1B, SCN8A, SCNN1A,
SCNN1B, SCNN1D, SCRN1, SCRN2, SCUBE1-AS1, SCYL1, SDC1, SDC3, SDC4, SDE2, SDHAF4, SDHAP2, SDHAP4, SDHB, SDHD, SDSL, SEC14L1, SEC14L2, SEC61A1, SECISBP2L, SELENOH, SELPLG, SEMA3B, SEMA3F, SEMA4A,
SEMA4B, SEMA6B, SEMA6C, SEMA7A, SEPHS1, SEPTIN5, SEPTIN9, SEPTIN9-DT, SERAC1, SERGEF, SERPINC1, SERPINF1, SERPINH1, SETD1A, SEZ6, SF3A2, SFRP5, SFT2D3, SFTA2, SFXN5, SGSM1, SGSM2, SH2B2, SH2D2A, SH2D3A,
SH2D5, SH2D6, SH3BP5, SH3BP5L, SH3GL3, SH3PXD2B, SHANK1, SHB, SHD, SHFL, SHISA5, SHISA8, SIAH2, SIGIRR, SIGLEC1, SIGLEC14, SIGLEC5, SIPA1, SIPA1L3, SIRAL2, SIRT1, SIX4, SIX5, SKP1, SLAMF6,
SLC11A1, SLC12A4, SLC13A3, SLC15A4, SLC16A5, SLC16A6, SLC18A2-AS1, SLC18B1, SLC19A1, SLC1A4, SLC1A5, SLC1A6, SLC20A1, SLC23A1, SLC25A1, SLC25A14, SLC25A15, SLC25A20, SLC25A23, SLC25A24, SLC25A29, SLC25A37, SLC25A42, SLC25A47, SLC26A8,
SLC29A2, SLC29A3, SLC29A4, SLC2A1, SLC2A1-DT, SLC2A11, SLC30A6, SLC35A5, SLC35B1, SLC35E1, SLC38A10, SLC38A2, SLC38A3, SLC39A1, SLC39A13, SLC39A13-AS1, SLC41A2, SLC41A3, SLC43A1, SLC43A2, SLC48A1, SLC4A1, SLC4A11, SLC4A2, SLC4A3,
SLC4A5, SLC51A, SLC5A5, SLC60A1, SLC60A2-DT, SLC66A1, SLC6A12, SLC6A20, SLC6A6, SLC7A1, SLC8A2, SLC9A1, SLC9A8, SLCO2B1, SLEAR, SLF2, SLK, SLMAP, SMAD3, SMAD6, SMARCAL1, SMARCB1, SMARCD2, SMASR, SMCO4,
SMG1, SMG1P3, SMG7, SMG7-AS1, SMIM18, SMIM2-AS1, SMIM29, SMIM35, SMPD4, SMPD4P1, SMU1, SMUG1, SMUG1-AS1, SMYD3, SMYD4, SMYD5, SNAI3, SNAPC2, SNHG11, SNHG12, SNHG17, SNHG26, SNHG3, SNHG32, SNHG33,
SNHG5, SNIP1, SNN, SNORA13, SNORA16A, SNORA63, SNORA70G, SNORD48, SNORD93, SNPH, SNRK, SNRNP25, SNRNP27, SNRPD2, SNTA1, SNU13, SNUPN, SNX25, SNX29, SNX29P2, SOCS2, SOCS5, SOCS7, SOD1, SORBS1,
SORBS3, SOS1, SOX10, SOX8, SP110, SP7, SPACA3, SPACA5, SPACA9, SPAG4, SPAG7, SPATA2, SPATA20, SPATS2L, SPC24, SPCS2, SPDEF, SPEG, SPEM3, SPEN, SPHK2, SPICP5, SPIN2B, SPINK4, SPINT2,
SPIRE2, SPOCD1, SPPL2C, SPRED1, SPRING1, SPRYD4, SPSB1, SPTA1, SPTAN1, SPTBN2, SPTSSA, SRC, SRD5A3, SRD5A3-AS1, SREBF2, SREK1IP1, SRGAP1, SRPK1, SRPK2, SRRT, SRXN1, SSBP3, SSC5D, SSH1, SSNA1,
SSPN-AS1, SSR4P1, SSUH2, ST6GALNAC6, ST6GALNAC6-1, ST8SIA6, STAP2, STARD3NL, STARD9, STAT3, STAT6, STEAP1, STEAP1B-AS1, STEAP3-AS1, STH, STK10, STK17A, STK17B, STK25, STK36, STMN3, STRA6, STRAP, STRN, STX1A,
STX2, STX4, STXBP5L, STYK1, SUCLA2, SULT2B1, SUOX, SUPT5H, SUV39H1, SUZ12, SWSAP1, SYCE2, SYMPK, SYN1, SYNCRIP, SYNE1, SYNGAP1, SYNGR3, SYNPO, SYNPO2L, SYS1, SYS1-DBNDD2, SYT11, SYT12, SYT3,
SYT7, SYT8, SYTL1, SZT2, TAF1, TAF1B, TAF2, TAGLN, TAL1, TAP1, TARDBP, TARS2, TARS3, TATDN2, TAX1BP1, TBC1D10A, TBC1D13, TBC1D14, TBC1D22A, TBC1D9B, TBCEL, TBL1X, TBX1, TBX10, TBX21,
TC2N, TCAIM, TCF25, TCF3, TCHP, TCIRG1, TCP11L1, TCP11L2, TEAD1, TECPR1, TECPR2, TECR, TENT2, TEPSIN, TERF2, TESC, TESMIN, TEX14BP, TEX264, TFB1M, TFCP2, TFCP2L1, TFEB, TGFBR1, TGFBR3,
TGM2, THBS3, THUMPD2, TIA1, TIAL1, TICRR, TIGAR, TIGD1, TIMCC, TIMM10, TIMM22, TIMM50, TIMM8B, TIMM9, TIMP1, TINAGL1, TINCR, TJP1, TJP3, TK2, TKFC, TKT, TLE2, TLE3, TLE5,
TLE6, TLK2, TM6SF1, TM9SF4, TMBIM1, TMBIM6, TMC4, TMC5-AS1, TMC6, TMC8, TMCC2, TMCC3, TMCO1, TMED1, TMED2, TMED9, TMEFF1, TMEM100, TMEM119, TMEM121, TMEM125, TMEM132D-AS1, TMEM143, TMEM14B, TMEM14B-DT,
TMEM151A, TMEM158, TMEM160, TMEM161A, TMEM190, TMEM198B, TMEM200A, TMEM229B, TMEM248, TMEM273, TMEM37, TMEM40, TMEM54, TMEM61, TMEM63B, TMEM64, TMEM87B, TMEM9, TMEM91, TMEM94, TMPO, TMPRSS13, TMPRSS4, TMPRSS6, TMPRSS9,
TMSB4X, TMUB2, TNFRSF12A, TNFRSF18, TNFRSF1B, TNFRSF21, TNIP1, TNNC1, TNPO1, TNRC18, TNRC6B, TNS1, TNS2, TNS4, TOGARAM2, TOMM40, TOP6BL, TOR1AIP2, TOX2, TP53BP1, TPK1, TPM2, TPM4, TPR, TPRG1L,
TPRG1LP1, TPRN, TPST2, TPX2, TRA2A, TRABD, TRADD, TRAF3IP2, TRAF5, TRAK2, TRANK1, TRAPPC14, TRAPPC4, TRAPPC8, TRAPPC9, TREX2, TRG-AS1, TRIB1, TRIB3, TRIM28, TRIM29, TRIM32, TRIM58, TRIM59, TRIM69,
TRIOBP, TRIP10, TRIP12, TRIR, TRMT1, TRNP1, TRPM6, TRPS1, TRPV3, TRPV4, TSACC, TSC1, TSC22D4, TSKU, TSKU-AS1, TSPO, TSTD2, TTI2, TTLL1-AS1, TTLL3, TTYH3, TUFM, TULP1, TUT1, TVP23B,
TXN2, TXNRD1, TXNRD3, TYK2, TYROBP, TZMP1, U2AF2, UBA1, UBASH3A, UBE2D2, UBE2H, UBE2I, UBE2J1, UBE2L6, UBE2Q2P1, UBE2Q2P13, UBE2S, UBE2V1, UBE2V2, UBFD1, UBN2, UBR3, UBTD2, UBXN6, UCA1,
UFSP1, UFSP2, UGCG, UNC13A, UNC45A, UNC93B1, UPF1, UPP1, UPP2, UQCC3, UQCR11, URAHP, URGCP, USB1, USHBP1, USP12, USP2, USP20, USP22, USP3, USP31, USP35, USP39, USP45, USP46-DT,
USP50, UTP25, UVSSA, VAMP1, VANGL1, VAPA, VARS1, VARS2, VASP, VAT1, VAV1, VAX2, VCP, VDAC1P13, VILL, VIRMA, VPS13C, VPS26B, VPS37D, VPS53, VPS9D1-AS1, VRK3, VSIG10L, VSTM2L, VSTM4,
VTA1, VTRNA1-3, VWA7, VWA8-AS1, WASF2, WASH3P, WASHC4, WDFY1, WDR12, WDR43, WDR45, WDR76, WHAMM, WHRN, WIPF2, WNK4, WNT11, WNT2B, WNT4, WSCD2, WT1, WT1-AS, WWC2, WWC2-AS1, XBP1,
XIAP, XKR8, XPO1, XRCC1, XRCC3, YAF2, YJU2B, YKT6, YME1L1, YOD1, YPEL4, YPEL5, YTHDC1, YWHAQ, Y_RNA, Z93930.2, Z97653.1, ZBTB17, ZBTB21, ZBTB33, ZBTB35, ZBTB38, ZBTB40, ZC3H14, ZC3H6,
ZCCHC17, ZCCHC2, ZCCHC24, ZDHHC12, ZDHHC18, ZDHHC24, ZDHHC3, ZEB2, ZFAND1, ZFAND2A, ZFP36L1, ZFP69, ZFYVE19, ZFYVE21, ZFYVE28, ZGLP1, ZHX1, ZKSCAN2, ZKSCAN5, ZMIZ1, ZMIZ1-AS1, ZMIZ2, ZMPSTE24, ZMYND19, ZNF148,
ZNF175, ZNF18, ZNF182, ZNF184, ZNF207, ZNF212, ZNF213-AS1, ZNF22-AS1, ZNF232-AS1, ZNF234, ZNF24, ZNF263, ZNF28, ZNF282, ZNF319, ZNF324, ZNF346, ZNF358, ZNF362, ZNF385A, ZNF395, ZNF410, ZNF428, ZNF443, ZNF444,
ZNF473-AS1, ZNF500, ZNF514, ZNF524, ZNF526, ZNF551, ZNF575, ZNF579, ZNF606, ZNF609, ZNF622, ZNF638, ZNF641, ZNF646, ZNF649, ZNF668, ZNF670, ZNF670-ZNF695, ZNF674, ZNF674-AS1, ZNF688, ZNF695, ZNF696, ZNF710, ZNF736,
ZNF780A, ZNF785, ZNF789, ZNF821, ZNF84, ZNF844, ZNF852, ZNF865, ZNF890P, ZSCAN25, ZSWIM3, ZSWIM4, ZSWIM8, ZUP1, ZZEF1
